Intine
Homo sapiens, Harmonizome dataset COMPARTMENTS Text-mining Protein Localization Evidence Scores 2025

The innermost of the major layers of the pollen grain wall which underlies the exine and borders the cytoplasm. (Gene Ontology, GO_0043678)

Link: http://amigo.geneontology.org/amigo/term/GO:0043678
Set type: cellular component
Association: protein-cellular component associations from automated text-mining of biomedical literature
Measurement: association by text-mining

Genes (298):
B3GALT4, MYB, CYP4A22, SEC31B, UGP2, SYCP2, CA8, PDCL, GUSB, BCKDHA, FA2H, CYP4A11, ABCG1, GALE, NHS, TXNDC11, CCNB1IP1, NAAA, RPP38, STXBP5, SLF1, AMY1C, ZKSCAN7, BRMS1L, AMY1A,
AMY1B, MVB12A, KIN, B3GALNT1, SERINC3, SAR1A, SEC23A, OPN1LW, AASDH, ACSL1, DENND2B, SLC48A1, AMY2B, C6orf89, TMPRSS13, SRP68, AMY2A, FBF1, ZNF346, CHST11, SRP19, PMS1, ANKZF1, API5, CALML4,
CALML6, CALML5, CALML3, UGT3A2, ACSL6, UGT3A1, CALM3, BRS3, AZIN2, FAM20B, HSPB6, COG3, SRP72, SRMS, CRIM1, XRCC3, P3H3, PTCH1, PLG, CPB2, HYCC2, MRLN, CELA1, TRIM25, CPB1,
AGO1, PPP3R2, AGL, GIPC1, DPP8, SRGAP2B, DPP9, SLC25A21, ORC6, SAR1B, AASDHPPT, CHORDC1, ADCY10, GOLPH3, NR6A1, EMX2, ATAT1, FIGNL2, ACER1, ACSL4, MYNN, UGDH, ASCL2, DAZ3, CD1B,
PTP4A2, PFN4, BAMBI, PFN3, USP2, NR1H3, MSH4, COPB1, NELFCD, LOC102724560, TMEM14A, OSCP1, TCF20, MMP11, RAB40A, BCL2L13, KDELR1, DAZ2, ACER2, MRPS34, PRH1, PRH2, AP1M2, PXDNL, PXDN,
GLRX, CD1C, IGFBP2, TOR1A, USP1, CD1E, PFN1, FZD9, TESMIN, SOX3, TMBIM4, ATP6V0A2, PRODH, PMEL, CHID1, CA3, PDZD11, CEP20, PIP4K2A, CT45A1, MGAM, PPP1R14B, H3C7, HSPA4, CCZ1B,
FRK, ESF1, GCG, EPHB2, TUBG1, PRSS3, FZD1, LGALS4, ACLY, OSTC, UBA52, CES1, EEF1A1, KCNN4, KIF6, MSH5, TMEM14C, GALT, MAPK4, EEF1A2, UBL5, SLC38A1, HBS1L, RPL5, KLF6,
H2BC21, ACACA, COMT, IL4I1, MFAP1, PNKD, EDC4, FIGNL1, STIL, SCGB1A1, PTCH2, UHRF1, SLC60A2, HSP90AA1, EMC10, ABCA9, SERPINE2, CDIPT, ETF1, ENO2, ANXA8L1, CUL1, KIF9, SPTLC1, INS,
MSMB, SLC35A2, HSPB3, ZNF318, SLBP, SPACA3, FAR2, NTSR1, PSMD5, SLC36A3, TGFBI, TUB, TIMM17B, RBMS2, SPO11, TXK, TTR, SCIN, CD48, TYRP1, VTA1, HPCAL1, RAD51D, HSP90AB1, HYCC1,
APEX1, PGAP1, SLC7A4, SP100, PCDHA6, ACOT12, NMNAT1, SCAI, ACO2, ACO1, MECR, EIF5AL1, TNNI3, GP2, GSN, RPS6KB2, SYP, PDE6C, CNDP1, SLC31A1, PI4K2B, TTC7A, TEKT1, TACO1, AP4E1,
RACK1, CD200, PXYLP1, PDIA2, GZMK, EXOC6, GDPGP1, EXOC4, GAST, FANCM, PTER, PON1, ANXA10, DEFB104B, ZNF521, AHCYL2, MPG, TPTE, NPPB, EFHC1, GGCT, SLC2A13, IL17C, CRNN, NIT2,
CD82, FBXW2, ALLC, DEFB104A, ZUP1, SCAMP1, AHCY, SERPINA4, CTDSP2, ACSL3, XPOT, GLTP, PDCD5, SIX5, UBASH3B, CHPT1, TADA2B, LIPI, NPSR1, RPS12, EXO1, TM7SF2, RAI1
